# HSP82

Organism: Saccharomyces cerevisiae
Source: YeastEnrichr library PPI Hubs BioGRID 2018
Set type: interaction partners of the named gene

Genes (653):
VPS36 PAU12 MCK1 PAT1 RPL29 ACK1 LAM4 BRE5 ERBB2 TFG2 GFA1 UBP3 NAF1 IES1 RPB2 NPA3 ACS2 TEF4 BNR1 RPL1A HER1 RPS31 UBC6 VMA4 SGT1
YGR117C CAM1 RNH1 RAD52 PDC1 ENO2 DPS1 CDC37 SMC3 HTB1 ECM16 TIF1 RPS27A DIG1 TPO5 SBA1 RPN1 FPK1 CDC48 RPS4A FMO1 TES1 SAN1 ECM2 GCN2
RIE1 HTS1 CDC19 FPR1 ECM29 TIF34 ASC1 SSA3 LYS20 CAN1 MRPS18 CYS3 HYP2 RPL35A RPL8A LEU4 APL4 EPT1 TSR1 RPS7B SSB1 MPP10 CFT1 EFT1 RPL40A
DBP8 TOM70 PNT1 GDA1 RAF1 LAF1 GLN1 ROM2 TP53 RAS1 VMA1 SGF29 MEF1 SKI3 TRX2 SEC27 BNI4 MIG1 PIH1 RPL33A SDL1 GRX5 SSZ1 MDH3 RPS3
IZH4 YPT1 STM1 SNF4 ACC1 ADE5 LYS21 HXT1 PAL1 NAB2 TUF1 BOS1 HSP31 PEX10 SSL2 TPS1 RPL37B YEF3 MET14 GCN5 URA2 BTS1 LAS17 RPO21 CPR6
RPS10B KRS1 RDS1 LSM12 PDR3 STI1 RTN1 RIB4 LGE1 NPL6 TRM5 CBF5 NET1 YDR131C GUA1 TEF2 PRB1 CSE4 RPS5 GRX1 DHH1 DSS1 RPS2 GAT1 HCM1
RPL18A RCO1 ADR1 NSP1 KTR4 NOB1 TAH1 THS1 PIN4 ASK10 SBP1 ERV14 SSE1 AUS1 AGP2 CDC14 PGK1 TYW1 PBP1 KAR2 YPT31 UBP10 RPL43A BSD2 HXT17
BUD3 NR3C1 GYP1 RSP5 CCT4 TOM22 SHE3 BSP1 MON1 MED7 CYR1 BUD22 RPL13B MRPS5 YCK1 PEX11 PAB1 TOM71 RPS9B SSC1 RPL42A POR1 HNM1 AHA1 ALA1
APL2 AMD1 EST2 RPL11A RPL3 CBS2 SDH2 PUT2 DPP1 UFD2 HNT1 GPD2 ADE8 RPL32 CCP1 MRPL50 SFT1 RPS26A EUC1 YDR365W-B PPT1 AVT6 FOL2 SSD1 RVB1
STE6 RPA34 KSS1 ILV6 KGD1 GEF1 MIG3 GIS1 YMR045C RPL28 YLF2 PAL2 RRN5 UBC NOP13 SHM1 NOP56 DEF1 SRP1 PMA1 CDC55 TAF12 NMD5 ATG17 PTC5
PPZ1 LSB3 SCS2 GIS2 MPH2 PBY1 IPP1 RPN10 TAF5 SPS22 COQ9 RPL2A ATG14 ATP4 RPL4A HIS4 YCL019W YOL029C PEP7 SMY2 RGI1 NCP1 RPN11 YPT6 KRI1
RPS13 RPS21A RPS1A NMA1 AKL1 YCK2 ECI1 BFR1 TDH2 VAS1 CLB3 HAP1 ATP3 PRP2 RPL19A TIF35 LYS12 CSNK2A1 FPR3 RNR4 SRP72 SEA4 SMA2 RTG3 SGF73
RPS24A AIM32 SHM2 DIG2 MHP1 PMU1 URE2 RRT14 GYL1 BMH2 MSN2 TPK1 COG8 KCS1 RPS29B RPL23A CDC33 PDR11 RKM3 HRB1 HSP82 SMN1 SPT15 RPL37A RPS8A
ECM14 YLR410W-B SPT7 SLT2 BDH1 RPP1B PEP12 EXG2 NGR1 ATF1 SCP160 TEF1 TMA108 YDR210C-D YPT53 UTP11 RPS20 EMI2 KCC4 AEP2 SIP2 SVP26 HTZ1 YGR266W NDI1
EFT2 IRA1 CDC28 ARE2 SEC15 VPS55 TIF2 YPT7 YGR237C RPL27A RLP7 HRP1 PKH1 NUG1 ATP2 AHSA1 SAP30 RPL42B CKB1 MAL11 CCT6 NOP14 SOR1 YMR155W CAT2
ESC1 MRD1 RPL6A RSA1 RPS14B BSC6 RPL20A UBX7 COG5 ANT1 PYK2 MET17 CLA4 PDH1 FCP1 RPA135 GAS1 YRA1 ZIM17 RPS0A HBT1 PBP4 SMI1 PDX3 FUN26
SIR2 CDC12 POL12 MRPL32 ARG4 BXI1 ARR3 TOM1 WHI5 SHO1 SOF1 BET3 RIM4 RTK1 YNR071C HXT10 UPA1 SSB2 CSF1 RPC40 RPP2A IST2 GTS1 SEC53 TFB4
FRS2 RCL1 SWE1 YPR003C CFD1 RPL10 PWP2 REG1 BEM2 TMA46 IML1 SNU66 UBP8 TDH3 RPL14A RPS19A CUE4 CUE5 RPS29A OLE1 ALY2 GWT1 CWC15 HCH1 ARC1
BAP3 TPK3 ATP1 SSK2 GND1 REV3 SSA1 RPS23A MET3 ACT1 YRA2 NUP57 IXR1 CNS1 ARE1 MUP1 PUF3 HXT5 MUP3 SOR2 SSA2 REB1 TIR4 YSH1 ASF2
RPL16B RPS15 LMO1 RPL17A COG7 THG1 PHO23 CPR7 DAL5 HLR1 LYP1 NMD3 ILV1 PUT4 ADY3 VAC17 RPP0 THI72 DUF1 PIG2 ESBP6 PWP1 ERV46 SAR1 THI13
MOG1 JLP1 YAP3 RPL6B NTH1 CTK2 FRA1 CCT8 TPM1 RPC82 RPL22A YGR067C RPB3 SRV2 CYS4 MSB1 OSH6 PSP2 EST1 UBA4 PDL32 CDC25 GTT1 OAF3 RPL30
YPR089W STS1 YPL264C TAF6 RAD51 YJL114W CAR2 MDJ1 CTF4 SRT1 SEC23 QDR1 FRK1 DOT6 GAL1 LEU1 RPS17A NOP15 STE11 STT3 CAF20 BRE1 SEC13 NCL1 CNA1
BUL1 EXO1 DET1 HRK1 ABF1 MSN4 RPP1A RPL26A MTH1 SND3 YLR227W-B MNT3 AQR1 TOM20 ASG7 WTM2 HAM1 MPS1 YDJ1 RPP2B SHE4 YDL199C CMP2 NUS1 RPS22A
ADE1 CHL1 BOI1 SSE2 PHO86 YIP5 RPL4B EMP70 PNC1 UGP1 SGN1 SKP1 ILV2 XYL2 RRD2 HSP60 RPL5 TDH1 TIF6 CTF13 HSC82 MET6 SNF1 NSR1 BMH1
RPS18A RPL25 KSP1 RPS1B SRC RPL36B MRM1 RPL31A PRO1 CDC15 Stub1 CFT2 AST2 NNK1 CLU1 HRR25 PRP43 LYS5 HSP42 NPL3 HRD1 RPT5 YHB1 RPL9A INP54
SRO9 RPL12A SLX9 MCA1 HIT1 ESF2 DDR2 CPS1 PKP2 SCD6 CPR1 MOT3 PET9 PMP1 MSC3 HSP10 RRB1 PAA1 CDK4 RPL21A YMR265C HOG1 SWI1 TVP23 ARO1
SMK1 RPL16A MOT2
